GO term: positive regulation of atrial cardiac muscle cell action potential
Species: Mus musculus
Database: Gene Ontology annotations
Description: Any process that activates or increases the frequency, rate or extent of atrial cardiac muscle cell action potential.
Identifier: GO:1903949
Synonyms: up regulation of atrial cardiac muscle cell action potential; up-regulation of atrial cardiac muscle cell action potential; upregulation of atrial cardiac muscle cell action potential
Parent terms: is a positive regulation of action potential; is a regulation of atrial cardiac muscle cell action potential
Regulates: positively regulates atrial cardiac muscle cell action potential
Aspect: biological process
Evidence codes: ISO sequence orthology; ISS sequence or structural similarity

Genes annotated directly (1):
- Trpm4 (transient receptor potential cation channel, subfamily M, member 4): involved in, ISS; ISO
